# TIGD6 (tigger transposable element derived 6)

Organism: Homo sapiens
Source: ChEA3 tissue library, ovary
Content: genes co-expressed with the factor in samples of this tissue

Co-expressed genes (300):
FCF1P2 KDM4D PPP2CA ENOPH1 HESX1 PFN4 AC069282.6 NPM1 RP4-657E11.10 GTF2IP23 HSPA9 FAM89A VDAC1 GCSHP5 RP11-408P14.1 TBCE RP11-15K19.2 CTA-253N17.1 C7orf25 AFG3L2 RP13-685P2.7 ATP1B3 MGME1 WDR53 PRPS1P2
AP000580.1 KCNE2 CDC23 C5orf34 CTA-246H3.11 VTI1B PCNPP1 DDX42 CTD-2124B8.2 SENP8 BOD1 RP11-111K18.1 WDR89 SMG8 HMGN1 TEX261 DIMT1 ZFP91 HNRNPAB SNX12 SNX24 MTERF2 OSBPL9 SMIM15 ETF1
DENR KARS1 CHPT1 MRFAP1 CTD-2313N18.7 EEF1E1P1 RP11-673C5.1 CENPH RP11-114F3.5 RP11-562I5.2 RP11-73M18.2 COX5A GRPEL2 RAD51 COPS3 AAGAB AP1AR RWDD4 CCDC112 RP11-686D22.3 EIF3J YY2 ABITRAM NIPA2 RP11-420C9.1
ATP6V1G1P7 MKKS RP3-468K18.6 RP11-242D8.2 MTA2 RP11-110I1.5 PDCD2 IGLV5-52 RDH14 YARS1 YBX1 FAM149B1 SFXN1 LARS1 OSGIN2 AL022067.1 AP3M1 CTD-2010I16.1 PDSS1 METTL23 CENPN RP11-27I1.4 FUCA2 GARS1 RRP36
RP11-187C18.3 ZDHHC7 C10orf88 EIF3EP1 INTS14 PWWP2A PIGCP1 AL022345.7 PARP2 PREP USP10 PRDX1 CCT4 METTL4 NAA50 RP5-850E9.3 AC006449.1 AC006449.2 CDC25C SAE1 RAD17 RP11-395C3.1 HARS2 EMC8 UBE2D2
CCDC47 EIF5 HSPA4 FBXO28 RP11-545M17.3 LTV1 MTRF1L TOMM40 NCBP2 OLA1 PSMD1 RPAP3 XRCC6 C19orf73 AIDA B3GLCT CCT8 SLC49A4 METAP1D KPNB1 FECH USP14 ERLIN1 RPL11 FAM120AOS
VDAC2 CHAC2 ACSL3 PBK CERS2 GSPT1 AC068134.10 FBXW11 GCSH IMMT C8orf58 ARL2BP SKA2 SLC25A3 SCRN1 RP11-168A11.4 SMARCD1 CTNNBL1 RPL5P30 POLDIP2 ULBP1 FAM3C2P JPT2 RP11-266L9.4 SHLD3
PSMA1 NAP1L1 MRPL35 KIF20A THOC7 RMP64 FADS1 RP11-681L4.1 CDKN3 MRPL58 HNRNPC CCDC43 AC069257.6 FKTN PPIA RP11-390G14.1 ATG4C CCDC25 RPL6 SYF2 SRSF1 SPATA24 LYARP1 MFF MRPS31P4
CTCF PDE6D UTP18 MCTS2 ALG2 KRT10-AS1 RAVER2 ELOCP19 RP11-360O19.1 HABP4 AC011043.1 AC087350.1 XPOT PSMD12 AC004381.6 TAF5 CCT5 UBTD2 ICMT MBTPS1 POC5 RP11-231P20.5 UBE2Z SSRP1 SLC71A2
PAK2 CCT7 RP11-382D8.3 CTC-493P15.2 CLINT1 PSMD7 SLC35G1 CCDC28A-AS1 RP4-713B5.2 RP11-29H23.7 GYG1 DARS2 TAF11 TARS1 UNC119 SRP72 NUDT2 LYSMD2 ZNF222 TMEM203 XTBD1 SRP68 TWNK TRMT5 ORMDL1
HSPD1 TCFL5 YWHAG NUP37 C21orf140 MRGBP RAD23B ZDHHC5 RP11-56M3.1 PFDN6 OR2C3 ESD WBP1LP2 SLC25A43 THAP10 RP11-55J15.2 RP11-50E11.2 NRDC CAB39P1 EIF3H VN1R42P RIMOC1 RP11-529F4.1 NEMP1 C6orf120
RP11-521C10.1 RAB5IF RP5-1028K7.3 CENPA MAPK6 MRPL16 PSMA5 GOLGA5 RPSAP14 C1GALT1C1L CHCHD4 IPO7 NAE1 HADHA SLC35D2 AC093162.5 TIGD2 RP1-89D4.1 FAM114A2 NKRF GLRX2 RP11-345K20.2 AGPS OPA1 RPL9P29
